# GOMF_TRANSPORTER_ACTIVITY

Organism: Mus musculus
Source: MSigDB 2026.2.Mm, GO molecular function

transporter activity

Members (1237):
Slc1a5, Abca7, Lrrc55, Atp2b3, Plscr1l1, Mfsd12, Atp5pb, Lrrc26, Atp6v0e, Atp6v0b, Glra4, Slc2a6, Gria1, Slc30a2, Ndufs3, Pou2f2, Slc22a8, Slc5a12, Trpa1, Slc2a7, Abca9, Lasp1, Tmem38b, Slc2a10, Uqcrh,
Tmem87a, Kcnh1, Slc17a9, Slc35f2, Slc1a6, Plekhj1, Kcna4, Kcnj8, Slc7a5, Igf1r, Prelid1, Mrs2, Chrnb4, Cox7a1, Aqp3, Grid2, Tmem63a, Kcnh8, Mfsd4a, Slc25a4, Kcnh4, Abcc5, Ndufa2, Stard5, Bcl2,
Trpm4, Sec61g, Kcnk18, Kcnj12, Gsdma3, Trpc1, Sv2c, Slc35a2, Panx2, Slc41a3, Kcnn1, AI182371, Clptm1l, Slc2a5, Pltp, Ucp3, Tap1, Ndufb7, Bok, Tmem120a, Slc47a1, Timm17b, Xpr1, Slc4a9, Tpcn1,
Mmgt1, Slc22a5, Tmco1, Tomm22, Psen1, Slc13a5, Unc80, Abca4, Slc25a20, Gabrg2, Slc35e2, Tomm70a, Slc26a10, Bcl2a1a, Oprm1, Atp8b5, Slc35g1, Scnn1a, Osbpl9, Htr3a, Rbp4, Atp6v1g1, Atp8b4, Slco6c1, Slc8b1,
Ano9, Gsdmc3, Apol9b, Slc38a4, Slc38a10, Kcnj16, Svop, Cldn10, Cacna2d3, Scn4a, Slc5a2, Vps13c, Slc25a41, Abca13, Slc27a1, Clcn1, Slc15a4, Slc35f5, Gabra6, Gga3, Gm5134, Slc20a2, Atp11a, C8a, Slc19a3,
Gabra2, Atp6v0a4, Glrb, Chrne, Kcnh3, Slc30a8, Rhd, Ank3, Clcc1, Tmc8, Chrna10, Stard7, Slc25a19, Slc25a10, Slc39a6, Kcns2, Pex6, Gsdmd, Abca16, Slc37a3, Cideb, Vdac1, Abcb7, Npc2, Gja4,
Slc2a8, Fabp5, Calhm3, Lrrc8e, Slc5a3, Slc12a1, Prelid3b, Slc22a17, Slc25a47, Atp1b3, Abcb9, Slc26a6, Atp8b1, Slc23a3, Atp7a, Abcg2, Timm29, Kcng4, Mip, Cacng7, Gabra3, Abca14, Scn11a, Slc5a9, Slc26a7,
Slc39a8, Rhag, Atp2c2, Kcng2, Abcg4, Slc22a27, Slc22a28, Spns1, Otop3, Cacng8, Slc7a8, Slc5a1, Pkd2, Atp6v1f, Kcnn2, Slc25a38, Slc34a3, Atp6v1a, Gabrd, Atp5f1a, Cacna1f, Kcnab2, Scn8a, Abcg3, Atp6v1b1,
Tmem184c, Nipal3, Slc24a3, Aqp11, Gja6, Slc17a3, Hc, Slc10a5, Chrna7, Slc37a4, Pick1, Slc30a3, Lrrc52, Slc35b4, Slc35a1, Tomm20, Slc25a54, Kcnk9, Slc25a48, Pkdrej, Hcn2, Abcc3, Slc37a2, Cyb561a3, Slc2a12,
Kcnk4, Best2, Slc12a4, Mfsd9, Tspo, Aqp8, Aqp5, Cldn16, Abca8a, Timm22, Kcnt1, Calhm1, Slc35d2, Slc19a2, P2rx1, Tmem184b, Glra1, Kcns1, Tmem30b, mt-Co3, Ceacam1, Slc6a4, Slc17a2, Scn5a, Apol10a,
Cacnb2, Gsdma, Abca1, Tmc5, Slc7a6, Slc9a7, Pkd2l1, Abcb8, Kcnd3, Ptch1, Apoa2, Atp6v1h, Atp6v0e2, Slc15a1, Slc22a6, Cacna1a, Slc7a2, Ano7, Ccdc51, Slc1a3, Slc25a45, Slco4a1, Atp8a1, Gabrb2, Slc35b2,
Gja10, Atp6v1c2, Slc43a1, Stard3, Ucp2, Tmem30a, Clic1, Unc93a, Trpm2, Bax, Slc22a21, Gjc1, Tpte, Kcnj5, Svopl, Slc25a51, Cacng4, Abcb10, Slc36a2, Clcn7, Kcne1, Slc25a36, Ctns, Tmem37, Gja5,
Slc14a2, P2rx6, Slc25a28, Slc13a3, Slc35c2, Gabrb1, Slc7a4, Gramd1b, Atp6v1g2, Slc9a5, Nipa1, Slc22a29, Abcc9, Kcnj13, Lrrc8d, Slc38a6, Atp5f1b, Mfsd2a, Kcne2, Bnip1, Abca5, Kcnh7, Ucp1, Cldn17, Slc34a1,
Cnga1, Atp6v1b2, Slc43a3, Atp5pf, Lrrc8a, Slc36a1, Slc30a1, Trpm6, Stim1, Calhm6, Slco2a1, Slc25a25, Tmem38a, Pitpnm2, Piezo1, Bltp3b, Tmco3, Kcnd2, Plscr3, Rimbp2, Slc7a1, Gabrg3, Slco2b1, Gabrr3, Kcnh2,
Trpm7, Ryr2, Gje1, Cacna1c, Nmur2, Gabrr2, Slc22a7, Piezo2, Slc17a8, Apol11a, Slc35f4, Slc24a2, Ano5, Slc6a7, Sidt2, Plekha3, Htr3b, Fabp4, Gjb2, Slc16a4, Htr1b, Ano4, Mfsd8, Ttyh2, Abcb1b,
Atp9b, Slco3a1, Slc29a1, Slc9a1, C8g, Slc39a7, Slc7a9, Hrh1, Atg9a, Slc23a4, Pex1, Cacng5, Ano2, Aqp6, Vdac3, Slc7a12, Kcnq3, Slc1a7, Slc6a9, Catsper2, Cacna2d1, Pex13, Slc26a5, Slc35c1, Gjc3,
Gjb3, Tmem44, mt-Nd1, Slc43a2, Slc25a13, Lrrc8c, Clca3a1, Grin2c, Serinc5, Gria2, Atp13a2, Sfxn2, Tmbim4, Tmed10, Fabp3, Git1, Slc22a18, Tmem63c, Slc6a13, Mpc2, Prelid3a, Nipal1, Atp1a1, Rhcg, Mfsd1,
Grik4, Serinc3, Slc25a24, Slc30a4, Scnn1b, Slc7a7, Pheta1, Xkr8, Gabre, Apol10b, Cidec, Pacc1, Fabp2, Slc9a4, Slc7a13, Slc46a1, Vps13a, Itpr2, Slc23a1, Kcnip2, Ndufs7, Kcnq5, Chrnb1, Kcnc3, Plscr2,
Slc51b, Abcg5, Gja1, Atp5mc1, Cldn15, Ndufv2, Slc13a4, Esyt1, Kcnq4, Slc14a1, P2rx2, Slc9a6, Abcc4, Aqp12, Cybrd1, Apoa4, Slc20a1, Aqp7, Slc15a2, Tnfaip8l3, Cpox, Pkd1, Atp10b, mt-Co1, Mpv17,
Mfsd2b, Cacnb3, Otop2, Cacng3, Slc12a3, Ralbp1, Slc44a5, Slc25a43, Sfxn3, Slc12a5, Trpm1, Cngb1, Slc25a40, Slc29a4, Slc38a2, Slc18a2, Kcna5, Slc16a9, Chrm5, Slc4a4, Rtbdn, Grin3a, Abca17, Slc18b1, Atp6v0c,
Gjd2, Slc12a7, Slc38a9, Slc4a8, Plscr5, Slc38a3, Lrrc38, Slc9a2, Cnga2, Sting1, Tspo2, Slc19a1, Slc35e4, Pitpnm1, Abcc6, Slc28a2b, Tmem175, Gjb1, Atp13a3, Slc25a23, Abcc1, Glra2, Kcnj14, Kcnmb2, Aqp9,
Vdac2, Atp1b2, Atp6v1d, Cacna2d2, Apol7b, Chp1, Serinc2, mt-Atp6, Slc9c1, Cidea, Slc13a2, Clic5, Tmem41b, Slc29a3, Pheta2, Arv1, Atp5me, C2cd2l, Cnnm3, Slc9a9, Chrnb3, Stra6l, Trpm3, Lmbrd1, Slc8a1,
Slc24a5, Cnnm2, Gjb4, Cox4i2, Slc25a37, Cldn2, Chrna5, Cyb561, Slc13a1, mt-Nd4, Prelid2, Grip1, Slc6a20b, Slc5a7, Apol7c, Mmgt2, Tmem184a, Calhm4, Gsdma2, Kcnj10, Ndufs8, Abcc2, Slc5a4b, Kcnv2, Atg9b,
C7, Slc39a11, Spns3, Cyb561d2, Ano6, Fabp1, Letm1, Slc22a12, Surf1, Kcna3, Atp13a5, Grin2a, Slc30a5, Slc35d1, Gramd1c, Slc25a15, Slc35f1, Bloc1s3, Chrna2, Kcnj9, Scn2b, Slc46a2, Sfxn5, Slc1a4, Gabrr1,
Atp1a3, Slc24a4, Slc30a6, Mcoln2, Kcnab3, Asic4, Atp6v0a1, Slc38a8, Slc25a39, Slc6a17, Gc, Clca1, Atp5f1e, Chrna9, Pkd1l3, mt-Co2, Slc22a20, Apol11b, Mfsd14a, Abca8b, Kcnk1, Grik1, Kcnk3, Clcn2, Bsnd,
Slc25a42, Kcnu1, Rft1, Slc11a2, Stra6, Slc26a3, Slc4a1, Atp11c, Bcl2l2, Slc35f3, Slc7a14, Kcnk12, Atp5mc3, Slc12a2, Oca2, Slc17a1, Atp1a2, Tomm40, Hvcn1, Slco1b2, Atp2b1, Spns2, Kcnj2, P2rx4, Abcd4,
Tspoap1, Kcna10, Slc38a5, Clcn4, Atp2c1, Slc17a6, Tmem43, Magt1, Ghitm, Gjb6, Slc35a5, Grik3, Sec62, Slc36a3, Slc39a9, Slc17a4, Slc18a1, Slc22a19, Slc16a13, Slc16a11, Chrna4, Abcd1, Catsper1, Slc35f6, Mpc1,
Atg5lrt, Trpm5, Slc24a1, Tmbim6, Slc50a1, Aqp4, Slc7a3, Letm2, Trpv3, Slc6a1, Slc4a5, Slc6a11, Slc6a8, Clcn6, Star, Kcnj15, Slc45a4, S100a6, Slc35b3, Atp2b4, Slc39a14, Kcnb1, Atp4a, Clca2, Slc9a8,
Trpc2, Slc2a9, Atp5po, Slc22a13, Slc40a1, Ryr3, Slc25a16, Clic4, Flvcr1, Kcnh5, Slc35a4, Slc26a2, Slc7a15, Atp2a1, Slc39a5, Mttp, Kcna6, Gjd4, mt-Atp8, Atp2a3, Tmc2, Slc5a4a, Slc41a2, Catsper4, Kcnn3,
mt-Nd4l, Nipal4, Slc15a3, Kcnj6, Bcl2l1, Gramd1a, Ndufa10, Kcnq2, Gria3, Atp6v1e1, Slc22a30, Kcnk5, Nat3, Trpv5, Tap2, Hpx, Slc16a12, Slc30a7, Osbpl2, Slc45a1, Kcnk7, Slco1a4, Rhbg, Mfsd3, Cacna1e,
Atp10a, Kcnd1, Slc5a5, Scn1a, Prf1, Slc35e1, Slc38a7, Gpr89, Slc7a11, Atraid, Slc25a5, Ttyh3, Cdh17, Lrrc8b, Atp5f1c, Plscr4, Sidt1, Slc6a14, Gsdmc2, Slc9b2, Kcnc4, Clcnkb, Romo1, Gltp, Mpeg1,
mt-Cytb, Cacna2d4, Slc25a18, Slc27a4, Grin1, Slc6a15, Chgb, Unc93a2, Slc41a1, Anxa5, Slc22a3, Slc5a11, Kcna1, Trpv1, Slc26a4, Slc39a4, Slc16a1, Apol7e, Atp6v0a2, Trpv6, Slc5a6, Atp13a4, Vat1, Cd36, Slco1c1,
Clcn3, Clca4b, Apoe, Cldn8, Slc31a1, Ano3, Pkd1l2, Stard4, Slc2a1, Gsdmc, Abcg1, mt-Nd5, Slc22a23, Kcnmb3, Tpcn2, Slc22a1, Kcne4, mt-Nd6, Tmbim1, Apol8, Slc1a1, Kcnq1, Cacna1g, Slc26a1, Slco1a6,
Ncs1, Slc35b1, Asic2, Osbpl7, Kcnab1, Slc51a, Chp2, Flvcr2, Scn2a, Kcnf1, Kcnb2, Ndufv1, Aqp1, Gabrb3, Tmc3, Kcnk13, Chrna3, Kcnh6, Asic3, Hnrnpa3, Apol9a, Abca2, Atp12a, AU018091, Slc34a2,
Chrng, Anxa6, C6, Scn9a, Atp6v0d1, Slc25a3, Kcna7, C8b, Slc33a1, Slc22a15, Atp5pd, Slc6a5, Slc25a27, Atp5mc2, Gjc2, Gjd3, Abca3, Abca12, Chrna1, Gabra4, Abca15, Mfsd14b, Sv2b, Aqp2, Gabra1,
Slc3a1, Pitpnb, Atp6v1c1, Slc25a21, Slc6a18, Slc4a3, Slc27a2, Hcn1, Gja3, Slc36a4, Slc22a14, Slc35d3, Cptp, Clic6, Slc22a22, Slc46a3, Gabrq, Slc11a1, Pitpna, Slc25a29, Slc10a2, Ndufs4, Slc31a2, Slc22a2, Gsdmc4,
Cnnm4, Kcnk2, Slc10a3, Slc3a2, Pctp, Gltpd2, Triap1, Pkd2l2, Kcnn4, Gsdme, Cacna1i, Cyc1, Slc52a2, Xkr9, Snap25, Itpr3, Slc2a13, Calhm5, Atp13a1, Slc1a2, Sorl1, Clcnka, Atp5f1d, Trpc4, Atp1b1,
Kcnmb4, Slc6a2, Slco1a5, Slc23a2, Ndufs1, Calhm2, Grik2, Slc25a30, Mcoln1, Slc9a3, Apoa1, Slc26a8, Slc16a5, Chrnb2, Faim2, Npc1, Mfsd5, Mcu, Atp11b, Slc10a4, Slc26a11, Kcnt2, Abcc12, mt-Nd2, Slc25a22,
Slc35e3, Pex5l, Gja8, Nalcn, Cacng2, Kcnj11, Sv2a, Scnn1g, Slc29a2, Slc16a7, Panx1, Slc7a10, Atp5mg, Slc45a3, Slc10a1, Slc6a12, Lrp2, Slc16a2, Osbpl8, Slc39a12, Kcnk6, Ano10, P2rx3, Slc44a2, Kcnv1,
Cnnm1, Slc12a8, Scn3a, Kcng1, Grin2b, Ryr1, Grm7, Atp8a2, Slc44a4, Pkd1l1, Nipal2, Cacna1b, Hcn4, Slc25a35, Ipo8, Abcb11, Slc49a3, Slc39a13, Slc4a2, Tmem144, Clcn5, Slc2a4, Kcnj4, Slc37a1, Kcnma1,
Trpv4, Sfxn4, Slc25a31, Slc25a26, Kcnmb1, Ano8, C9, Abcg8, Sec61a1, Slc16a8, Ttpa, Slc2a3, Grin3b, Slc16a10, Ceacam2, Osbpl5, Chrna6, Slc16a3, Kcne5, Abca6, P2rx7, mt-Nd3, Bltp1, Slc28a3, Trpv2,
Cacng1, Slc2a2, Slc27a5, P2rx5, Tusc3, Atg2b, Slc22a4, Slc25a1, Pitpnm3, Atp2b2, Scn7a, Slc39a1, Abcd3, Trpc6, Trpc7, Slc5a8, Tfrc, Slc12a6, Slc4a7, Slc15a5, Abcd2, Scn3b, Tmc4, Slc6a20a, Mfsd4b1,
Otop1, Slc32a1, Slc52a3, Slco4c1, Slc8a2, Ano1, Apob, Sec61a2, Slc38a1, Slc22a16, Scn10a, Slc35a3, Cnga4, Cacna1s, Nme4, Slc39a2, Slco5a1, Cngb3, Slc17a7, Cacnb4, Slc30a9, Kcng3, Slc25a32, Fxyd4, Slco1a7,
Gabrp, Slc26a9, Pfpl, Grik5, Pex14, Slc38a11, Slc25a14, Slc45a2, Cyb561d1, Vmp1, Tmem14c, Trpm8, Tmem63b, Apoa5, Kcns3, Timm23, Atp9a, Pdzd8, Mcl1, Slc4a10, Clca4a, Tmc7, Mfsd10, Abcb1a, Slc48a1,
Slc10a7, Bcl2a1d, Kcnj1, Cldn19, Kcnj3, Atp5mf, Slc44a3, Slc35g3, Osbpl10, Osbpl11, Slc25a44, Osbpl6, Nnt, Cftr, Plekha8, Tmem94, Grin2d, Orai1, Grid1, Tmem65, Trpc3, Timm17a, Tomm40l, Slc12a9, Tmem150c,
Slc25a33, Slc8a3, Atp6v1e2, Glra3, Tmc1, Cnga3, Gabrg1, Asic1, Apol7a, Best1, Clca3a2, Oscp1, Atp1a4, Ndufs2, Cachd1, Clic3, Slc25a53, Kcna2, Hcn3, Slc25a12, Atp8b2, Gria4, Slc6a19, Slc28a1, Slc6a6,
Bcl2l10, Pitpnc1, Scn4b, Kcnk10, Tmem165, Tmc6, Slc16a14, Slc5a10, Nipa2, Abcc8, Trpc5, Slc6a3, Xkr4, Slc9b1, Bak1, Slc25a17, Tmem109, Gpm6a, Mcoln3, Kcnk16, Slc17a5, Ank, Orai2, Slc22a26, Chrnd,
Kcnc1, Slc44a1, Asic5, Mfsd4b5, Atp6v0d2, Best3, Slc18a3, Zdhhc13, Plscr1, Cplx3, Slc39a3, Kcne3, Cert1, Slc25a2, Atp7b, Atp2a2, Cacna1h, Atp4b, Tmem241, Abcb6, Slco1a1, Slc10a6, Slc4a11, Tcirg1, Atp8b3,
Gabra5, Scp2, Slc16a6, Mfsd4b4, Stim2, Slc25a11, Uqcrfs1, Catsper3, Slc30a10, Cox5a, Nherf1, Panx3, Slco1a8, Orai3, Cacna1d, Ttyh1, Pgrmc2, Slc66a1, Slc47a2, Slc28a2, Kcnc2, Osbpl3, Atp6v1g3, Cacnb1, Abcb5,
Abcc10, Slc39a10, Gjb5, Slc27a6, Atg2a, Sfxn1, Itpr1, Clca3b, Osbp, Lrp6, Abcb4, Grina

Exact source: GO:0005215
